Organism: Homo sapiens
Source: EHMN, ConsensusPathDB

Genes (136):
NUP214, PLA2G7, DGKB, ALDH1B1, ALDH3A1, PLA2G4B, GPAM, COPA, LIPA, PLD2, PISD, CDS1, SLC1A4, MOGAT3, ADHFE1, DGKA, SLC38A1, SLC18A3, NUP107, SLC16A9, AGPAT5, SLC22A5, AGPAT2, SLC7A10, NUP133,
NUP42, ATP8A1, NUP37, PLA2G1B, NUP160, AKR1A1, PLPP3, SLC38A5, RANBP2, ALDH9A1, LCAT, PLD1, SLC38A4, DGKZ, ALDH2, ALDH7A1, LPL, SLC1A5, PNLIPRP2, COPB1, ACHE, DGKQ, NUP62CL, CLCF1, AGPS,
SLC16A12, LCT, SLC3A2, AKR1B1, DGKG, NUP62, COPG2, PEMT, ALDOB, NUP205, NUP85, JMJD7-PLA2G4B, PLA2G2F, PLA2G2D, PLA2G2A, AGPAT3, COPE, DGKK, PLA2G15, PNLIP, MTTP, GPD1, PLA2G10, SLC5A7, PLPP1,
NUP88, NUP54, LIPC, NUP153, AGPAT1, PNLIPRP1, NUP93, DGAT1, CHPT1, PLA2G2E, NUP210L, NUP58, ATP8B1, SLC6A14, ALDH3A2, PLA2G12B, SLC22A2, AGK, GK3, SLC7A9, GNPAT, NUP35, GLB1L, DGKD, DGKI,
ATP8B2, PCYT1B, PLA2G12A, SLC16A13, LPCAT4, LIPF, ARCN1, NUP210, GLA, NUP98, GPAT4, COPB2, NUP50, DGAT2, COPG1, CDS2, DGKE, CEPT1, DGKH, PLA2G4C, PLA2G4A, ATP10A, NUP188, GLB1, ATP8B3,
GK2, NUP155, NUP43, GK, PLA2G3, SLC38A2, LIPG, SLC3A1, GPD2, PLA2G5, CHAT

Pathway: Glycerophospholipid metabolism
